Organism: Homo sapiens
Source: ChEA3 tissue library, liver
Content: genes co-expressed with the factor in samples of this tissue

Co-expressed genes (300):
UIMC1 EAF2 PRELID3A RPA1 NT5M H1-6 GNL3L PTGES3L-AARSD1 C7orf25 SCLT1 KIF2A GLA SSX2IP AP000580.1 CATSPER1 TRAPPC1 RARRES2P4 MTMR2 RP11-805L22.2 TRBV28 LANCL3 RIT1 ARPC1B SNAP23 AGBL5
USP39 INKA1 PTGES3L GNG8 STMP1 GRK4 PLEKHA8P1 RP11-578F21.9 AF146191.1 RSPH14 METTL22 GP5 RAB33A BARD1 UBL4A C12orf76 PRKAR2B TMEM39B PIP4P2 RGS6 MED12L CKLF-CMTM1 PARVB DIMT1 THAP11
ITGB3BP ZNF185 SCFD2 TMEM40 OR2B2 ELOVL7 FTH1P20 ZNF365 IPO11 CIDECP1 CARD19 MTPN RP11-550F7.1 ALOX12 ARHGAP18 CMTM1 SKAP2 TNNC2 OR2B6 EPS15L1 ARMCX6 TRAPPC2 GRAP2 ACRBP TPT1P4
RGS10 RP11-1180F24.1 LIMS1 RP1-34B20.4 FAM30B SH3BGRL ROPN1L CCDC18 FLJ42102 HNRNPA1P40 TRAPPC3L MPL H2AC6 ZCCHC17 PRRT1 SH3TC2 RPL23AP82 NT5C3A INKA2 BPIFB3 ATL1 LSMEM1 PF4 LOXL3 PRUNE1
TRBV7-5 BEX3 TM6SF1 AP000705.8 GFI1B TMSB4XP2 PRKAR1B AC006116.27 PTCRA AC007906.1 MITF AC093616.4 ZC3HAV1L FTH1P3 GP1BB PLAAT1 TREML1 RNF24 ACSBG1 CCT6A2P PXT1 HRK HACD4 FTH1P7 RTN2
ZNF271P METTL21EP RPL23AP7 H2BC21 MTURN FTH1P23 RRM2P3 PGBD4P1 LY6G6F ARMC3 GP9 GNAZ LOXHD1 NEIL3 OST4 NRGN MPIG6B RP11-628J14.1 RP11-349N19.2 FTH1P12 FKBP1C AC006116.22 CCL5 POC1B RPL23AP37
AC097711.1 DDX11L2 VCL CMTM5 UBXN11 MEIS1 PDE6H OAZ1 AKAP19 SVIP CPNE4 P2RX1 DEPDC4 MMD RP3-370M22.8 PIP4K2A SEC14L5 RP11-420K14.2 UBE2F SMPD4P1 CYP2F2P RAB31 P2RY12 SLFN14 LY6G5C
CXCR2P1 PTP4A2P2 RP11-420K14.3 NIPSNAP3B AP1S2 GRM6 CCDC175 WFDC3 SWI5 ENKUR SLC8A3 STON2 SLC6A4 PPBPP2 RYR2 MLLT3 SPACA9 RP11-142C4.4 PRTFDC1 H3P36 CD226 GLYATL1P1 RP11-368N21.1 MIR1199 SMIM5
TMEM91 F13A1 PRR29 CYP2F1 DNM3 ACTR3B GNG11 DAMA-236L13.19 ACCSL RP11-142C4.5 VN1R110P WHAMMP2 TBPL1 RABGAP1L MAP3K7CL FTH1P8 DYTN PRDX2P3 FRMD3 LY6G6D TRPC2 SWT1 CAVIN2 RBX1 MAX
NAP1L1 GP6 PACC1 PDCD10 ATP1A3 FAM30C H4C10P LGALS12 RP11-1217F2.9 CDH20 RP11-578C11.2 MARCKSL1P2 BEND2 PTGS1 DLGAP1 SLA2 RP11-179A10.2 ITGA2B ELOBP1 JSRP1 VEPH1 GP1BA MSANTD3-TMEFF1 PRIMPOL SELP
TEX9 RP11-756P10.3 H3C10 LRRC8D SBSPON ITM2A CCNYL2 LINC02694 NT5C3AP1 VPS8 KLHL18 HSDL1 RD3L GSTA6P NAT8B LMOD3 CLK3P2 PKHD1L1 SCGB1C2 ASS1P1 SNN CFAP107 DCK GLYATL1P2 RAB11A
TP53TG3C TUBA8 TLR5 CCT6A3P NAE1 MYZAP ASAH1 MBNL1 ARHGEF9 RSPH9 ANKRD55 ADIPOR1 E2F6P4 FAM81B ARHGAP6 SLC10A3 CDYL CAPZA2 PCYT1B TRBV7-3 KCNRG OR2W3 PMS2P4 ZNF438 CTD-3214H19.16

Transcription factor: ZNF346 (zinc finger protein 346)
